# regulation of cell adhesion

Organism: Mus musculus
Source: Gene Ontology annotations
Aspect: biological process
Further genes annotated only to more specific terms: 799
Evidence codes: IBA biological aspect of ancestor; IDA direct assay; IEA electronic annotation; IMP mutant phenotype; ISO sequence orthology; ISS sequence or structural similarity; TAS traceable author statement

Any process that modulates the frequency, rate or extent of attachment of a cell to another cell or to the extracellular matrix.

Genes annotated directly (31):
- Cblb (Cbl proto-oncogene b): acts upstream of or within, IMP PMID:12697763
- Cbll1 (Cbl proto-oncogene like 1): involved in, IBA
- Cyth2 (cytohesin 2): acts upstream of or within, ISO
- Cytip (cytohesin 1 interacting protein): acts upstream of or within, ISO | involved in, IBA
- Dll1 (delta like canonical Notch ligand 1): involved in, IMP PMID:22940113
- Emcn (endomucin): involved in, ISS; IEA
- Epha8 (Eph receptor A8): involved in, IDA PMID:10498895
- Faf1 (Fas-associated factor 1): acts upstream of or within, IMP (regulates cell adhesion) PMID:11731229
- Il18 (interleukin 18): involved in, IEA; ISO; ISS PMID:11477102
- Itgb1bp1 (integrin beta 1 binding protein 1): acts upstream of or within, ISO
- Jag2 (jagged 2): acts upstream of or within, IMP (regulates cell adhesion) PMID:16607638
- Kif14 (kinesin family member 14): acts upstream of or within, ISO PMID:23209302
- Pdpn (podoplanin): involved in, IMP PMID:25347465
- Pkd1 (polycystin 1, transient receptor potential channel interacting): acts upstream of or within, IMP (regulates cell adhesion) PMID:24767999
- Pkhd1 (polycystic kidney and hepatic disease 1): involved in, ISS
- Pml (promyelocytic leukemia): involved in, IMP PMID:23555679
- Prlr (prolactin receptor): acts upstream of or within, IMP PMID:11706048
- Ptk2 (PTK2 protein tyrosine kinase 2): involved in, IBA
- Ptk2b (PTK2 protein tyrosine kinase 2 beta): involved in, ISS; IBA; IEA; ISO
- S1pr1 (sphingosine-1-phosphate receptor 1): acts upstream of or within, IDA (regulates cell adhesion) PMID:15371328
- Sox9 (SRY (sex determining region Y)-box 9): acts upstream of or within, IMP (regulates cell adhesion) PMID:18377888
- Spg7 (SPG7, paraplegin matrix AAA peptidase subunit): acts upstream of or within, TAS PMID:8611648
- Spink5 (serine peptidase inhibitor, Kazal type 5): acts upstream of or within, IMP PMID:15466487
- Srf (serum response factor): acts upstream of or within, IMP (regulates cell adhesion) PMID:18804439
- Stat5a (signal transducer and activator of transcription 5A): acts upstream of or within, IMP PMID:11706048
- Stat5b (signal transducer and activator of transcription 5B): acts upstream of or within, IMP PMID:11706048
- Tnc (tenascin C): involved in, IBA; IEA; ISO
- Tnn (tenascin N): involved in, IDA PMID:14709716; IEA; ISO
- Tnr (tenascin R): involved in, IDA PMID:2477380
- Tnxb (tenascin XB): involved in, IBA
- Ythdf2 (YTH N6-methyladenosine RNA binding protein 2): involved in, IMP PMID:31959747

Genes annotated directly: involved in, ISO (4):
- Cxcr4 (C-X-C motif chemokine receptor 4)
- C2cd4a (C2 calcium-dependent domain containing 4A)
- C2cd4b (C2 calcium-dependent domain containing 4B)
- Ptprj (protein tyrosine phosphatase receptor type J)

Genes annotated directly: involved in, ISS; IEA; ISO (5):
- Fes (Fes proto-oncogene, tyrosine kinase)
- Gpr4 (G protein-coupled receptor 4)
- Nuak1 (NUAK family, SNF1-like kinase, 1)
- Ppp1cb (protein phosphatase 1 catalytic subunit beta)
- Ppp1r12a (protein phosphatase 1, regulatory subunit 12A)

Genes annotated directly: involved in, IEA (7):
Lama1, Lama2, Lama3, Lama4, Lama5, Lmo7, Prkx

Genes annotated directly: involved in, IEA; ISO (5):
- Vtn (vitronectin)
- Plau (plasminogen activator, urokinase)
- Cxcr3 (C-X-C motif chemokine receptor 3)
- Ret (ret proto-oncogene)
- Plaur (plasminogen activator, urokinase receptor)

Complexes and other annotated entities (2):
- Tenascin-R complex: involved in, IDA PMID:2477380
- Tenascin-W complex: involved in, IDA PMID:14709716

Identifier: GO:0030155
Parent terms: is a regulation of cellular process
Regulates: regulates cell adhesion
Child terms with annotated genes: negative regulation of cell adhesion (330); regulation of cell-substrate adhesion (250); regulation of cell-cell adhesion (525); regulation of cell adhesion mediated by integrin (48); positive regulation of cell adhesion (531); regulation of cell adhesion involved in heart morphogenesis (3)
